Organism: Canis lupus familiaris
Source: Gene Ontology annotations
Aspect: biological process
Evidence codes: IEA electronic annotation

Genes annotated directly (2):
- SIX2 (SIX homeobox 2): involved in, IEA
- ACVR1 (activin A receptor type 1): involved in, IEA

Further genes annotated to more specific terms (55):
ACTN3, ACVR1B, AHSG, ALOX5, ATRAID, BCOR, BGLAP, BMP2K, BMP3, BMP4, BMP7, BMPR1A, BMPR2, CCN1, CCR1, CHSY1, CYP27B1, DDR2, DLK1, ECM1, ENPP1, FBN2, FGF23, FZD9, GPM6B,
GREM1, HIF1A, ISG15, KL, KREMEN1, LRP4, MGP, NBR1, NELL1, NOTCH1, OSR1, PKDCC, PTH, PTK2B, RFLNA, RFLNB, S1PR1, SFRP1, SGMS2, SLC8A1, SMAD6, SMAD7, SOX11, SOX9, SRGN,
TMEM119, TMEM53, TWIST1, WNT5A, ZBTB16

GO term: regulation of ossification
Any process that modulates the frequency, rate or extent of ossification, the formation of bone or of a bony substance or the conversion of fibrous tissue or of cartilage into bone or a bony substance.
Identifier: GO:0030278
Synonyms: regulation of bone biosynthesis; regulation of bone formation
Parent terms: is a regulation of multicellular organismal process
Regulates: regulates ossification
Child terms with annotated genes: negative regulation of ossification (23); regulation of bone mineralization (39); positive regulation of ossification (23)
